Gene list: SW1710
Species: Homo sapiens
Database: Harmonizome dataset CCLE Cell Line Gene Mutation Profiles
Description: disease: carcinoma, transitional cell (Cell Line Ontology, CLO_0009213)
Set type: cell line
Association: gene-cell line associations by mutation of gene in cell line
Measurement: gene mutation by hybrid capture sequencing

Genes (83):
- ITGB1 (integrin subunit beta 1)
- GUCY2C (guanylate cyclase 2C)
- TOP1 (DNA topoisomerase I)
- HNF1A (HNF1 homeobox A)
- INHBA (inhibin subunit beta A)
- TMEM123 (transmembrane protein 123)
- CLTCL1 (clathrin heavy chain like 1)
- ILK (integrin linked kinase)
- MLLT3 (MLLT3 super elongation complex subunit)
- TENM1 (teneurin transmembrane protein 1)
- ALPK2 (alpha kinase 2)
- CREB3L2 (cAMP responsive element binding protein 3 like 2)
- TTN (titin)
- TP53 (tumor protein p53)
- PKDCC (protein kinase domain containing, cytoplasmic)
- ADAM17 (ADAM metallopeptidase domain 17)
- PRRX1 (paired related homeobox 1)
- AKAP12 (A-kinase anchoring protein 12)
- ITPR2 (inositol 1,4,5-trisphosphate receptor type 2)
- TIAM1 (TIAM Rac1 associated GEF 1)
- PAX3 (paired box 3)
- AURKC (aurora kinase C)
- TTBK1 (tau tubulin kinase 1)
- NSD3 (nuclear receptor binding SET domain protein 3)
- CACNB2 (calcium voltage-gated channel auxiliary subunit beta 2)
- CDK11B (cyclin dependent kinase 11B)
- MAP3K14 (mitogen-activated protein kinase kinase kinase 14)
- GMPS (guanosine monophosphate synthase)
- MAPKAPK3 (MAPK activated protein kinase 3)
- ERC1 (ELKS/RAB6-interacting/CAST family member 1)
- BIRC6 (baculoviral IAP repeat containing 6)
- ETV1 (ETS variant transcription factor 1)
- COL18A1 (collagen type XVIII alpha 1 chain)
- NR1H2 (nuclear receptor subfamily 1 group H member 2)
- PGGT1B (protein geranylgeranyltransferase type I subunit beta)
- TRIO (trio Rho guanine nucleotide exchange factor)
- MAML3 (mastermind like transcriptional coactivator 3)
- DACH1 (dachshund family transcription factor 1)
- PAXIP1 (PAX interacting protein 1)
- DDR2 (discoidin domain receptor tyrosine kinase 2)
- PRKDC (protein kinase, DNA-activated, catalytic subunit)
- CDK17 (cyclin dependent kinase 17)
- NCAM1 (neural cell adhesion molecule 1)
- ADGRG4 (adhesion G protein-coupled receptor G4)
- RECQL4 (RecQ like helicase 4)
- MLLT6 (MLLT6, PHD finger containing)
- PAK5 (p21 (RAC1) activated kinase 5)
- RARA (retinoic acid receptor alpha)
- CEP43 (centrosomal protein 43)
- CYP1B1 (cytochrome P450 family 1 subfamily B member 1)
- FN1 (fibronectin 1)
- MAP3K5 (mitogen-activated protein kinase kinase kinase 5)
- ALPK1 (alpha kinase 1)
- PDE4DIP (phosphodiesterase 4D interacting protein)
- MAP3K1 (mitogen-activated protein kinase kinase kinase 1)
- GRIA3 (glutamate ionotropic receptor AMPA type subunit 3)
- MCM3AP-AS1 (MCM3AP antisense RNA 1)
- EDN1 (endothelin 1)
- TG (thyroglobulin)
- TP63 (tumor protein p63)
- EPHB6 (EPH receptor B6)
- ERCC6 (ERCC excision repair 6, chromatin remodeling factor)
- NACA (nascent polypeptide associated complex subunit alpha)
- CXCL12 (C-X-C motif chemokine ligand 12)
- FBN1 (fibrillin 1)
- FLI1 (Fli-1 proto-oncogene, ETS transcription factor)
- VEGFC (vascular endothelial growth factor C)
- PRP4K (pre-mRNA processing factor kinase PRP4K)
- RBPJ (recombination signal binding protein for immunoglobulin kappa J region)
- EIF4E (eukaryotic translation initiation factor 4E)
- ADAM28 (ADAM metallopeptidase domain 28)
- MYH11 (myosin heavy chain 11)
- ZNF521 (zinc finger protein 521)
- CATSPERB (catsper channel auxiliary subunit beta)
- ARID1A (AT-rich interaction domain 1A)
- CLTC (clathrin heavy chain)
- BCR (BCR activator of RhoGEF and GTPase)
- PLCG2 (phospholipase C gamma 2)
- TLK1 (tousled like kinase 1)
- FGFR3 (fibroblast growth factor receptor 3)
- AKAP9 (A-kinase anchoring protein 9)
- TGFB2 (transforming growth factor beta 2)
- RPS6KA5 (ribosomal protein S6 kinase A5)
